T cells, Heart
Mus musculus, singleCellBase

Subtypes: IL-17a gamma delta T cells; IL-17a neg gamma delta T cells; Cytotoxic T cells; Memory T cells; Regulatory T cells (Treg); Memory T-cells; TC1-Cd8
Papers: Single-Cell RNA Sequencing to Dissect the Immunological Network of Autoimmune Myocarditis | Atlas of the Immune Cell Repertoire in Mouse Atherosclerosis Defined by Single-Cell RNA-Sequencing and Mass Cytometry | In situ transcriptome characteristics are lost following culture adaptation of adult cardiac stem cells | Pro-efferocytic nanoparticles are specifically taken up by lesional macrophages and prevent atherosclerosis | Macrophage-derived netrin-1 promotes abdominal aortic aneurysm formation by activating MMP3 in vascular smooth muscle cells
Tissue: Heart

Markers, PMID 32431172 (3):
Il17a, Il23r, Trgv2

Markers, PMID 32431172 (2):
Birc5, Top2a

Markers, PMID 29545366 (7):
Cd8a, Izumo1r, Spn, Cd8b1, Cd5, Cd4, Il2ra

Markers, PMID 30104715 (1):
- Cd3e (CD3 antigen, epsilon polypeptide)

Markers, PMID 32431172 (3):
- Ms4a4b (membrane-spanning 4-domains, subfamily A, member 4B)
- Lef1 (lymphoid enhancer binding factor 1)
- Cd8a (CD8 subunit alpha)

Markers, PMID 31988506 (5):
Cd3g CD45RO Il7r _l2r _tprc_nd_l7r

Markers, PMID 32431172 (3):
- Cd4 (CD4 antigen)
- Ctla4 (cytotoxic T-lymphocyte-associated protein 4)
- Foxp3 (forkhead box P3)

Markers, PMID 29545366 (2):
Il7r, Sell

Markers, PMID 30479344 (1):
- Cd3e (CD3 antigen, epsilon polypeptide)

Markers, PMID 30912746 (4):
Cd3d, Cd3e, Cd8a, Lef1

Markers, PMID 30943771 (2):
Cd3d, Ptprc

Markers, PMID 31231540 (1):
Themis

Markers, PMID 31572976 (1):
Cd247

Markers, PMID 32013057 (36):
- Kcnab1 (potassium voltage-gated channel, shaker-related subfamily, beta member 1)
- Ccdc3 (coiled-coil domain containing 3)
- Mamdc2 (MAM domain containing 2)
- Myom1 (myomesin 1)
- Rbpms2 (RNA binding protein with multiple splicing 2)
- Klhl29 (kelch-like 29)
- Map2 (microtubule-associated protein 2)
- Actn1 (actinin, alpha 1)
- Csrp2 (cysteine and glycine-rich protein 2)
- Rbpms (RNA binding protein gene with multiple splicing)
- Ppp1r12a (protein phosphatase 1, regulatory subunit 12A)
- Serpini1 (serine (or cysteine) peptidase inhibitor, clade I, member 1)
- Aff2 (AF4/FMR2 family, member 2)
- Col4a6 (collagen, type IV, alpha 6)
- Thsd4 (thrombospondin, type I, domain containing 4)
- Myocd (myocardin)
- Itga8 (integrin alpha 8)
- Irag1 (inositol 1,4,5-triphosphate receptor associated 1)
- Cacnb4 (calcium channel, voltage-dependent, beta 4 subunit)
- Mark1 (MAP/microtubule affinity regulating kinase 1)
- Dlgap1 (DLG associated protein 1)
- Gucy1a1 (guanylate cyclase 1, soluble, alpha 1)
- Cap2 (cyclase associated actin cytoskeleton regulatory protein 2)
- Myh11 (myosin, heavy polypeptide 11, smooth muscle)
- Cald1 (caldesmon 1)
- Nox4 (NADPH oxidase 4)
- Adcy5 (adenylate cyclase 5)
- Enah (ENAH actin regulator)
- act (adult cataract)
- Eln (elastin)
- Col18a1 (collagen, type XVIII, alpha 1)
- Ano1 (anoctamin 1, calcium activated chloride channel)
- Lpp (LIM domain containing preferred translocation partner in lipoma)
- Mylk (myosin, light polypeptide kinase)
- Sorbs2 (sorbin and SH3 domain containing 2)
- Kank1 (KN motif and ankyrin repeat domains 1)

Markers, PMID 32384695 (4):
- H2-Aa (histocompatibility 2, class II antigen A, alpha)
- H2-Ab1 (histocompatibility 2, class II antigen A, beta 1)
- H20Eb1
- Ighm (immunoglobulin heavy constant mu)

Markers, PMID 32431172 (1):
- Cd3g (CD3 antigen, gamma polypeptide)

Markers, PMID 32621799 (10):
AW112010, Ccl5, Cd3d, Cd3g, Gzma, Hmgb2, Ms4a4b, Nkg7, Trbc1, Trbc2

Markers, PMID 32674599 (6):
Lat, Ctla4, Gzmb, Cd8a, Trbc1, Cd3e

Markers, PMID 32689904 (3):
Cd8b1 Cd3g Cd4

Markers, PMID 32689904 (3):
Cd3g, Cd4, Cd8b1

Markers, PMID 32689904 (3):
- Cd8b1 (CD8 subunit beta 1)
- Cd3g (CD3 antigen, gamma polypeptide)
- Cd4 (CD4 antigen)

Markers, PMID 32689904 (3):
- Cd3g (CD3 antigen, gamma polypeptide)
- Cd8b1 (CD8 subunit beta 1)
- Cd4 (CD4 antigen)

Markers, PMID 32689904 (3):
Cd8b1, Cd3g, Cd4

Markers, PMID 32689904 (3):
- Cd8b1 (CD8 subunit beta 1)
- Cd3g (CD3 antigen, gamma polypeptide)
- Cd4 (CD4 antigen)

Markers, PMID 32689904 (3):
Cd8b1 Cd4 Cd3g
